Organism: Mus musculus
Source: Gene Ontology annotations
Aspect: cellular component
Evidence codes: IBA biological aspect of ancestor; IDA direct assay; IEA electronic annotation; ISO sequence orthology; ISS sequence or structural similarity

Genes annotated directly (9):
- Adgre5 (adhesion G protein-coupled receptor E5): located in, ISO
- Amph (amphiphysin): located in, ISO
- Arhgap44 (Rho GTPase activating protein 44): is active in, IBA | located in, IEA; ISO
- Cdc42 (cell division cycle 42): located in, IDA PMID:22461490
- Dock8 (dedicator of cytokinesis 8): located in, IEA; ISO
- Epha2 (Eph receptor A2): located in, ISS; IEA; ISO
- Myo1g (myosin IG): located in, IDA (part of T cell) PMID:25083865
- Ptprk (protein tyrosine phosphatase receptor type K): located in, ISO
- Scimp (SLP adaptor and CSK interacting membrane protein): located in, ISS; IEA; ISO

Further genes annotated to more specific terms (203):
Abca7, Adam17, Adgrv1, Adora1, Adora2a, Aif1, Aif1l, Akap5, Akt2, Ank1, Antxr1, Apc, Apc2, Appl2, Arf4, Arhgap45, Arhgef2, Arpc2, Atf4, Atp1a3, Atp2b1, Atp2b2, Atp6ap2, Bmx, C2cd5,
Cacna1d, Cacng8, Cd44, Cdc37, Cdkl5, Cfl1, Chrna7, Cib1, Clasp2, Clcn2, Clrn2, Cntnap2, Coro1c, Cspg4, Dagla, Ddn, Diaph1, Dlc1, Dnm2, Dpp4, Drd1, Eef1a1, Egfr, Epb41l3, Epb41l5,
Eps8, Eps8l1, Eps8l2, Eps8l3, Erbb2, Ezr, Fam107a, Fap, Fermt1, Fermt2, Fgd2, Fgd5, Fgr, Gabarapl1, Gabbr1, Gabra1, Gabra2, Gabra3, Gabra4, Gabra5, Gabra6, Gabre, Gabrg1, Gabrg2, Gabrg3,
Gper1, Gria1, Gria2, Grin1, Grin2a, Hcn1, Hcn2, Hip1r, Hpca, Icam5, Inpp5j, Inpp5k, Insr, Itga5, Itga8, Itgav, Itgb1, Itgb3, Jcad, Kank1, Kcna2, Kcnb1, Kcnc1, Kcnc2, Kcnc3,
Kcnc4, Kcnh1, Kcnj11, Kcnn4, Ksr1, Lamp5, Lcp1, Lrrc4c, Macf1, Map2, Mapk8ip3, Mapt, Mcoln3, Mpp2, Mtmr6, Mtmr9, Mtss2, Myo1c, Myo1d, Myo6, Nckap1, Ngfr, Nme1, Nradd, Oprd1,
Oprm1, Pacsin1, Pacsin2, Pak1, Palm, Pde9a, Pdpn, Pdxp, Piezo1, Pip5k1a, Pip5k1c, Pkhd1l1, Pla2g4f, Plcg1, Plcg2, Plek, Plek2, Plekha1, Plekho1, Plxnd1, Ppp1r9b, Psd, Psd2, Psd3, Psd4,
Ptprj, Ptprz1, Rab40b, Rac1, Rap2a, Rasgrp2, Reg1, Rhoa, Rigi, Ripor2, Robo1, Robo2, Rps3, Sgce, Sh2d3c, Sh3bgrl3, Sh3yl1, Shisa6, Shisa7, Shisa8, Shisa9, Slc12a5, Slc1a2, Slc39a6, Slc9a5,
Sntg1, Spata13, Spry2, Spry4, Sptbn1, Src, Stx4a, Syne2, Synj2, Tacr3, Tesc, Tescl, Them4, Thy1, Tiam1, Tirap, Tln1, Tpm1, Trpc2, Trpv1, Trpv4, Twf1, Unc5a, Ush2a, Vasp,
Vezt, Wls, Wwc1

GO term: leading edge membrane
The portion of the plasma membrane surrounding the leading edge of a motile cell.
Identifier: GO:0031256
Parent terms: is a cellular anatomical structure; part of plasma membrane; part of cell leading edge
Child terms with annotated genes: lamellipodium membrane (25); ruffle membrane (103); neuron projection membrane (87)
